Organism: Homo sapiens
Source: DSigDB
Evidence: PubChem bioassay activity

Targets (1):
- TDP1 (tyrosyl-DNA phosphodiesterase 1): Potency 1.8356 uM; Potency 2.9093 uM

Compound: valacyclovir
